Disease: distal myopathy with rimmed vacuoles
Species: Xenopus tropicalis
Database: Alliance of Genome Resources disease annotations
Description: A distal myopathy that is characterized by adult onset of muscle weakness affecting the distal upper and lower limbs, which may result in walking difficulties, as well as proximal weakness of the shoulder girdle muscles and that has material basis in by heterozygous mutation in the SQSTM1 gene on chromosome 5q35.
Identifier: DOID:0081363
Synonyms: distal myopathy, with or without rimmed vacuoles
Parent terms: is a autosomal dominant disease; is a distal myopathy
Evidence codes: IEA electronic annotation

Associated genes (1):
- sqstm1 (sequestosome 1): implicated via orthology, IEA based on SQSTM1 (Hsa)
